al
Homo sapiens, Harmonizome dataset Phosphosite Textmining Biological Term Annotations

quantification of the distance between the anterior surface of the cornea and the fovea, usually measured by A-scan ultrasonography or optical coherence biometry (Experimental Factor Ontology, EFO_0005318)

Set type: biological term
Association: protein-biological term associations by occurrence of biological term in abstracts of publications describing phosphosite on protein
Measurement: association by text-mining

Genes (91):
- ACACA (acetyl-CoA carboxylase alpha)
- ADCY3 (adenylate cyclase 3)
- ADCY8 (adenylate cyclase 8)
- AKT1 (AKT serine/threonine kinase 1)
- AKT2 (AKT serine/threonine kinase 2)
- APLP1 (amyloid beta precursor like protein 1)
- APLP2 (amyloid beta precursor like protein 2)
- APP (amyloid beta precursor protein)
- ARPP21 (cAMP regulated phosphoprotein 21)
- ATF1 (activating transcription factor 1)
- BCR (BCR activator of RhoGEF and GTPase)
- CACNA1B (calcium voltage-gated channel subunit alpha1 B)
- CACNB1 (calcium voltage-gated channel auxiliary subunit beta 1)
- CACNB2 (calcium voltage-gated channel auxiliary subunit beta 2)
- CALM1 (calmodulin 1)
- CAMK2A (calcium/calmodulin dependent protein kinase II alpha)
- CAMK2D (calcium/calmodulin dependent protein kinase II delta)
- CAV1 (caveolin 1)
- CBX1 (chromobox 1)
- CD3G (CD3 gamma subunit of T-cell receptor complex)
- CD46 (CD46 molecule)
- CDC25C (cell division cycle 25C)
- CDC37 (cell division cycle 37, HSP90 cochaperone)
- CDH2 (cadherin 2)
- CEACAM1 (CEA cell adhesion molecule 1)
- CFL1 (cofilin 1)
- CHEK1 (checkpoint kinase 1)
- CREB1 (cAMP responsive element binding protein 1)
- CRYAA (crystallin alpha A)
- CSN1S2AP (casein alpha s2 like A, pseudogene)
- DAPK3 (death associated protein kinase 3)
- EGFR (epidermal growth factor receptor)
- ELMO1 (engulfment and cell motility 1)
- EMD (emerin)
- ESR1 (estrogen receptor 1)
- ESR2 (estrogen receptor 2)
- EZR (ezrin)
- FADD (Fas associated via death domain)
- FLNC (filamin C)
- FOS (Fos proto-oncogene, AP-1 transcription factor subunit)
- GAB1 (GRB2 associated binding protein 1)
- GAP43 (growth associated protein 43)
- GJA1 (gap junction protein alpha 1)
- GNA11 (G protein subunit alpha 11)
- INSR (insulin receptor)
- JAK1 (Janus kinase 1)
- KCNJ3 (potassium inwardly rectifying channel subfamily J member 3)
- L1CAM (L1 cell adhesion molecule)
- LCAT (lecithin-cholesterol acyltransferase)
- LCK (LCK proto-oncogene, Src family tyrosine kinase)
- LMNA (lamin A/C)
- LRP1 (LDL receptor related protein 1)
- LRP4 (LDL receptor related protein 4)
- MAP2K1 (mitogen-activated protein kinase kinase 1)
- MAP4 (microtubule associated protein 4)
- MAPK1 (mitogen-activated protein kinase 1)
- MAPK3 (mitogen-activated protein kinase 3)
- MAPKAPK5 (MAPK activated protein kinase 5)
- MAPT (microtubule associated protein tau)
- MARCKS (myristoylated alanine rich protein kinase C substrate)
- MBP (myelin basic protein)
- MYH10 (myosin heavy chain 10)
- MYLK (myosin light chain kinase)
- NDRG1 (N-myc downstream regulated 1)
- NEDD4L (NEDD4 like E3 ubiquitin protein ligase)
- NPPA (natriuretic peptide A)
- NR2C1 (nuclear receptor subfamily 2 group C member 1)
- NTRK1 (neurotrophic receptor tyrosine kinase 1)
- NTRK2 (neurotrophic receptor tyrosine kinase 2)
- OPRD1 (opioid receptor delta 1)
- PIN1 (peptidylprolyl cis/trans isomerase, NIMA-interacting 1)
- PITPNB (phosphatidylinositol transfer protein beta)
- PLAU (plasminogen activator, urokinase)
- PSMC5 (proteasome 26S subunit, ATPase 5)
- PTK2 (protein tyrosine kinase 2)
- PTMA (prothymosin alpha)
- PTPRG (protein tyrosine phosphatase receptor type G)
- PXN (paxillin)
- RELA (RELA proto-oncogene, NF-kB subunit)
- SHC1 (SHC adaptor protein 1)
- SLC4A1 (solute carrier family 4 member 1 (Diego blood group))
- STAR (steroidogenic acute regulatory protein)
- STAT1 (signal transducer and activator of transcription 1)
- STAT2 (signal transducer and activator of transcription 2)
- TFAP2A (transcription factor AP-2 alpha)
- TH (tyrosine hydroxylase)
- TNNI3 (troponin I3, cardiac type)
- TYK2 (tyrosine kinase 2)
- VIM (vimentin)
- VTN (vitronectin)
- ZAP70 (zeta chain of T cell receptor associated protein kinase 70)
